# PMC3590201 F2

Organism: Homo sapiens
Source: Enrichr library PFOCR Pathways 2023
Set type: genes read from a pathway figure of a published paper
Resource: https://pfocr.wikipathways.org/

Genes (9):
- BMPR2 (bone morphogenetic protein receptor type 2)
- FST (follistatin)
- IFNG (interferon gamma)
- LTBP1 (latent transforming growth factor beta binding protein 1)
- NODAL (nodal growth differentiation factor)
- PITX2 (paired like homeodomain 2)
- SMAD4 (SMAD family member 4)
- SMAD6 (SMAD family member 6)
- SMAD7 (SMAD family member 7)

Study: PMC3590201
